Organism: Drosophila melanogaster
Source: Alliance of Genome Resources disease annotations
Evidence codes: IEA electronic annotation

Associated genes (1):
- TTLL5 (Tubulin tyrosine ligase-like 5): implicated via orthology, IEA based on TTLL5 (Hsa)

Disease: cone-rod dystrophy 19
A cone-rod dystrophy that has material basis in homozygous or compound heterozygous mutation in the TTLL5 gene on chromosome 14q24.
Identifier: DOID:0111025
Synonyms: CORD19; TTLL5-RELATED CONDITION; TTLL5-RELATED DISORDERS
Parent terms: is a cone-rod dystrophy; is a retinitis pigmentosa
